Organism: Homo sapiens
Source: Enrichr library Rare Diseases AutoRIF ARCHS4 Predictions
Set type: genes associated with a disease
Resource: https://amp.pharm.mssm.edu/geneshot/

Genes (200):
ZNF282, ARHGAP35, LRRC59, NFE2L1, ILF3, POLR2A, LAMC1, P4HB, SSRP1, FAM168B, SLC39A14, SEC16A, PRRC2A, NID1, TAOK2, SUPT6H, SCRIB, ERF, HUWE1, FKBP10, KDM5C, AKT1S1, KIRREL1, RAI1, GCN1,
SHC1, ARFGAP1, PRPF19, NOMO1, CIC, INPPL1, SLC39A7, DDX54, APH1A, HMGXB3, MTA1, U2AF2, GALNT2, ZDHHC5, POM121, RRBP1, HNRNPL, UBR4, PLOD1, PRKCSH, CHD4, POFUT1, CNOT3, CDK16, SETD1A,
NACC1, PLCG1, ATRN, PCNX3, SRRM2, LMNB2, ATN1, CNOT12, TRIM28, ATXN2L, UPF1, MYO1C, EEF2, PTPN23, POFUT2, ZC3H7B, SMG5, SPINDOC, CDC42BPB, PLXNB2, LRP5, LONP1, ASXL1, CDK2, HNRNPUL1,
MPRIP, GATAD2A, NT5DC2, ATAD3A, IPO7, CAD, PRR12, CHPF2, TIMP2, PIEZO1, NOP9, MYBBP1A, BAG6, SEC61A1, CRTAP, MAZ, ABL1, GTF3C1, TEAD1, SELENON, CLPTM1, YBX1, INTS1, TM9SF4, NPLOC4,
MGAT4B, PHRF1, PLOD3, SF3A2, FUBP3, ARHGEF11, VARS1, ANKRD52, FBXL19, SBF1, EIF4G1, TTYH3, SMPD4, MLEC, PTMS, FGFRL1, DDB1, SRCAP, KHSRP, CSNK1E, PRPF8, TRIO, SCAF1, KDELR1, NCOR2,
RAD23B, SYDE1, NDST1, PRRC2B, BLTP2, SLC4A2, IRF2BP1, SLC12A4, CALR, GBF1, SNX33, CARM1, PTBP1, MLLT1, ACIN1, SKI, UBFD1, SMARCD1, NELFB, PTK7, LAMB1, AKT1, PES1, ZNF598, DVL3,
INCENP, UBE3C, TBC1D16, SH3BP4, AP3D1, SURF4, DAG1, WIZ, ANAPC2, PBX2, SDF4, SEPTIN9, LAMB2, CERS2, STRN4, NUCB1, SZRD1, HCFC1, HDLBP, EIF3B, TRAF7, CHERP, TMEM63B, GPR107, SENP3,
TRRAP, ZNF777, COL18A1, PSMD3, GANAB, ACTN4, SERPINH1, CLCN7, CLUH, DHX37, E2F1, ZNF768, CDC42EP1, EPHB4, LZTS2, CCAR2, RPTOR, PIP5K1A, MOGS, USP19, HDGF, SCARF2, RNF40, SND1, BRD2

Set: CREST syndrome
